Organism: Homo sapiens
Source: Probes & Drugs

Targets (8):
- ALDH1A1 (aldehyde dehydrogenase 1 family member A1): biochemical pActivity 4.55
- GAA (alpha glucosidase): biochemical pActivity 4.6
- HPGD (15-hydroxyprostaglandin dehydrogenase): biochemical pActivity 4.5
- KDM4E (lysine demethylase 4E): biochemical pActivity 5.5
- KMT2A (lysine methyltransferase 2A): biochemical pActivity 4.55
- LMNA (lamin A/C): biochemical pActivity 4.7
- MAPT (microtubule associated protein tau): biochemical pActivity 4.72
- MEN1 (menin 1): biochemical pActivity 4.55

Compound: PD227822
